Organism: Mus musculus
Source: Enrichr library MGI Mammalian Phenotype Level 4 2024
Set type: genes associated with a phenotype
Resource: http://www.informatics.jax.org/

Genes (20):
- Nos3 (nitric oxide synthase 3, endothelial cell)
- Trpc6 (transient receptor potential cation channel, subfamily C, member 6)
- Appl1 (adaptor protein, phosphotyrosine interaction, PH domain and leucine zipper containing 1)
- Pdc (phosducin)
- Apex1 (apurinic/apyrimidinic endonuclease 1)
- Esr2 (estrogen receptor 2 (beta))
- Ddah1 (dimethylarginine dimethylaminohydrolase 1)
- Bmpr2 (bone morphogenetic protein receptor type 2)
- Il10 (interleukin 10)
- Kcnmb1 (potassium large conductance calcium-activated channel, subfamily M, beta member 1)
- Agtr2 (angiotensin II receptor, type 2)
- Cacna1h (calcium channel, voltage-dependent, T type, alpha 1H subunit)
- Rgs2 (regulator of G-protein signaling 2)
- CYP2J2
- Ptger2 (prostaglandin E receptor 2 (subtype EP2))
- Lepr (leptin receptor)
- Cul3 (cullin 3)
- Bmal1 (basic helix-loop-helix ARNT like 1)
- Hprt1 (hypoxanthine phosphoribosyltransferase 1)
- Col3a1 (collagen, type III, alpha 1)

Gene set: Increased Vasoconstriction MP:0003025
